ZBTB7B (zinc finger and BTB domain containing 7B)
Homo sapiens, ChEA3 tissue library, retina

Content: genes co-expressed with the factor in samples of this tissue

Co-expressed genes (300):
LONP1, BIK, PKN1, TRABD, RRP7A, FBXW5, FARSA, RHOG, PIM3, MFSD12, TTLL12, CHMP2B, ANKRD9, TPRA1, HLA-A, PLEKHH3, TMEM102, MCAT, PDXK, PRRG2, RP5-862P8.2, ARHGEF18, TMEM238, GMDS, FSTL3,
NCLN, PRR25, MAP2K1, SLX9, SIX2, B3GNT2, FAM174C, SBF1, PPP6R1, TBC1D9B, PACSIN3, GMPPB, MVB12A, GRWD1, EMC6, BLVRB, ARRDC2, ESRRA, LENG9, EPHB4, RAD23A, LONRF3, HMG20B, SLC39A1, POP7,
RAB5IF, TESC, MRPL36, PLEKHF1, RHOD, RNF225, EXOSC4, PPAN, MAP2K2, AVPI1, TNFSF9, FLYWCH2, SLC35A2, CD55, MYO1E, FOSL2, CYSRT1, POLRMT, AGPAT2, NR1H2, RPL8, CARD10, TEKTIP1, YIPF2, GNA11,
KEAP1, MYZAP, ATP1B3, C19orf47, LETM1, NOMO1, EIF4H, SACK1H, ARF1, MAP3K10, NTMT1, OGFR, FLII, UBL4A, TOMM40, GCHFR, PTDSS1, HDLBP, PPP1R26, ELAC2, ATAD3A, P4HB, GMEB2, POR, GIPC1,
MRM1, DNPH1, FZD9, CEBPB, COLGALT1, MYDGF, MCOLN1, SIRT6, PDXDC1, CBX6, PTGES2, OSGIN2, IFRD2, RAB8A, ADRM1, CENPB, CEBPA, RCC1L, ILRUN, RPN1, TMEM248, C6orf47, XYLT2, TMUB1, TST,
PRPS2, ERGIC1, AP5B1, IRF2BP1, PSMD3, PRR34, ZBTB45P2, ATG2A, HSF1, LAGE3, RGS19, CLPP, SPR, LAMTOR2, ZNF598, UBE3C, EBP, GATAD2A, CBR1, FASTK, ABHD16B, UQCRC1, ASB6, AXIN1, MYC,
EPOP, GATA2, CIB1, MED26, TRIP6, SLC25A39, PLEC, PIEZO1, GFUS, DVL1, C17orf67, STX10, PGM1, COPG1, COASY, CCDC124, PREB, RABL6, SCO2, SYDE1, MTX1, PDF, MDH2, DAG1, HLA-C,
REXO4, SLC16A3, RITA1, ACP4, SHARPIN, CLUH, MCRIP2, KIAA2013, ZNF524, FURIN, SLC33A2, MYBBP1A, TMEM161A, RBM42, LRFN4, TUFM, PPP1R16A, APEX2, ISM2, ADAT3, ANXA11, VARS1, GNB1L, RAB40C, FECH,
MRPS24, AGFG2, ZDHHC3, HMX3, MID1IP1, ABHD17A, CTDP1, EIF4G1, KAZALD1, FAHD1, TSPO, MRPS12, DDX54, ICAM3, EPPK1, SOAT1, ESYT2, ZNF282, SRMS, THAP7, TES, REXO1, UBQLN4P1, PRPF31, ACTRT3,
IMP3, PTGES, GALK1, TTC38, FKBP8, UPF1, DDA1, PWWP2B, NR2F6, DAPK3, MIF, BOLA2B, SHROOM1, MRM3, CDYL2, RNF126, CTD-3222D19.2, MRPL41, MAPKAPK2, SLC52A2, PC, CASKIN2, NAPRT, PHLDB3, ANO9,
MRPL34, TTC7A, BABAM1, KCNK15, SCAF1, GEMIN4, MOGS, SNX8, TMEM250, THAP4, RP11-544M22.13, DUSP9, CTSZ, GAK, MPV17L2, APEH, TSR3, TICAM1, EPOR, PCNX3, DAZAP1, MAP1S, SERPINB6, ST6GALNAC4, SLC39A14,
SLC3A2, CDC42EP1, ADM, SURF4, CSNK1G2, LMAN2, TMBIM1, RNH1, COMTD1, TLCD1, DYNC2I2, ALS2CL, EGFL7, PNPLA6, CCDC106, PPAN-P2RY11, MGAT1, SSTR1, IQGAP1, CPTP, IRAK1, SEC61A1, ZBTB32, ELOVL5, HEATR5A
